# beta-ketothiolase deficiency

Organism: Danio rerio
Source: Alliance of Genome Resources disease annotations
Evidence codes: IEA electronic annotation

An amino acid metabolic disorder characterized by inability to process isoleucine and ketones, has symptom recurrent ketoacidotic attacks in infancy marked by vomiting, lethargy, dehydration, and seizures, and has material basis in mutation in the ACAT1 gene of chromosome 11q22.3 responsible for producing the ACAT1 enzyme in mitochondria, which processes isoleucine and ketones.

Associated genes (1):
- acat1 (acetyl-CoA acetyltransferase 1): implicated via orthology, IEA based on ACAT1 (Hsa)

Identifier: DOID:14723
Synonyms: 2-alpha-methyl-3-hydroxybutyricacidemia; 2-methyl-3-hydroxybutyric acidemia; 2-methyl-3-hydroxybutyricacidemia; 3-alpha-ketothiolase deficiency; 3-Alpha-Ktd Deficiency; 3-Alpha-Oxothiolase Deficiency
Parent terms: is a autosomal recessive disease; is a amino acid metabolic disorder
